# oxidoreductase activity, acting on CH or CH2 groups, disulfide as acceptor

Organism: Xenopus laevis
Source: Gene Ontology annotations
Aspect: molecular function
Evidence codes: IEA electronic annotation

Catalysis of an oxidation-reduction (redox) reaction in which a CH2 group acts as a hydrogen or electron donor and reduces a disulfide group.

Genes annotated directly (3):
- vkorc1.S (vitamin K epoxide reductase complex, subunit 1 S homeolog): enables, IEA
- vkorc1l1.L (vitamin K epoxide reductase complex subunit 1 like 1 L homeolog): enables, IEA
- vkorc1l1.S (vitamin K epoxide reductase complex subunit 1 like 1 S homeolog): enables, IEA

Further genes annotated to more specific terms (4):
- rrm1.L (ribonucleotide reductase M1 L homeolog)
- rrm2.2.L (ribonucleotide reductase M2, gene 2 L homeolog)
- rrm2.L (ribonucleotide reductase M2, gene 1 L homeolog)
- rrm2b.S (ribonucleotide reductase M2 B (TP53 inducible) S homeolog)

Identifier: GO:0016728
Synonyms: oxidoreductase activity, acting on CH or CH2 groups, disulphide as acceptor
Parent terms: is a oxidoreductase activity, acting on CH or CH2 groups
Child terms with annotated genes: vitamin-K-epoxide reductase (warfarin-sensitive) activity (3); ribonucleoside-diphosphate reductase activity (4)
